THRAP3
Homo sapiens, Enrichr library BioPlex 2017

Set type: proteins that physically interact with the named protein or belong to its complex
Resource: http://bioplex.hms.harvard.edu/

Genes (14):
APOBEC3D, CAMKV, CHCHD10, CLK2, LLGL2, LUC7L2, NKAPD1, PNN, PRMT8, SNIP1, SNRNP70, TNFRSF13B, TRA2A, U2AF2
